Organism: Pseudomonas aeruginosa PAO1
Source: Gene Ontology annotations
Aspect: molecular function
Evidence codes: EXP inferred from experiment; IBA biological aspect of ancestor; IEA electronic annotation; IMP mutant phenotype

Genes annotated directly (5):
- PA5422 (hypothetical protein): enables, IMP PMID:9734809
- ppk: enables, EXP PMID:9734809; IEA; IBA
- PA0141 (hypothetical protein): enables, EXP PMID:12482933; EXP PMID:12486232; IEA; IBA
- PA2428 (hypothetical protein): enables, EXP PMID:19001261; IEA; IBA
- ppx (exopolyphosphatase): enables, EXP PMID:26576296; IEA

GO term: polyphosphate kinase activity
Catalysis of the reaction: ATP + phosphate(n) = ADP + phosphate(n+1).
Identifier: GO:0008976
Synonyms: polyphosphate polymerase activity
Parent terms: is a kinase activity; is a phosphotransferase activity, phosphate group as acceptor
